Organism: Homo sapiens
Source: Human Phenotype Ontology gene annotations

Genes with this phenotype in their diseases (4):
- CCM2 (CCM2 scaffold protein): Familial cerebral cavernous malformation (ORPHA:221061, occasional)
- KRIT1 (KRIT1 ankyrin repeat containing): Familial cerebral cavernous malformation (ORPHA:221061, occasional)
- PDCD10 (programmed cell death 10): Familial cerebral cavernous malformation (ORPHA:221061, occasional)
- PIK3CA (phosphatidylinositol-4,5-bisphosphate 3-kinase catalytic subunit alpha): Familial cerebral cavernous malformation (ORPHA:221061, occasional)

Phenotype: Retinal cavernous hemangioma
A benign tumor of the retina that appears as a grouping of blood-filled saccules within the inner retinal layers or on the surface of the optic disc. Retinal cavernous hemangioma are described as having a 'cluster of grapes' appearance.
Identifier: HP:0011513
Synonyms: Retinal cavernous angioma; Retinal cavernous haemangioma
Parent terms: is a Developmental retinal vascular malformation
